# MP_ABNORMAL_ROUND_WINDOW_MORPHOLOGY

Organism: Mus musculus
Source: MSigDB 2026.2.Mm, Mammalian Phenotype Ontology

any structural anomaly of the opening on the medial wall of the middle ear leading into the cochlea, closed in life by the secondary tympanic membrane; it serves to regulate fluid pressure in the inner ear

Members (5):
Rpl38, Pax8, Chd7, Enpp1, Fgfr1

Exact source: MP:0004480
